Disease: Chronic Bronchitis
Species: Rattus norvegicus
Database: Rat Genome Database disease ontology annotations
Description: A subcategory of CHRONIC OBSTRUCTIVE PULMONARY DISEASE. The disease is characterized by hypersecretion of mucus accompanied by a chronic (more than 3 months in 2 consecutive years) productive cough. Infectious agents are a major cause of chronic bronchitis.
Identifier: DOID:9007651
Parent terms: is a chronic obstructive pulmonary disease; is a bronchitis
Evidence codes: IDA direct assay; IEP expression pattern; ISO sequence orthology

Genes annotated directly (19):
- Arid1a (AT-rich interaction domain 1A): ISO from ClinVar PMID:25741868
- Ccl11 (C-C motif chemokine ligand 11): ISO PMID:11991282
- Cftr (CF transmembrane conductance regulator): ISO PMID:10767489 | susceptibility, ISO PMID:15463907
- Ctla4 (cytotoxic T-lymphocyte-associated protein 4): ISO PMID:19386687
- Cyp1a1 (cytochrome P450, family 1, subfamily a, polypeptide 1): susceptibility, ISO PMID:15928955
- Cyp2e1 (cytochrome P450, family 2, subfamily e, polypeptide 1): ISO PMID:14593914
- Edn1 (endothelin 1): ISO PMID:18631350
- Gc (vitamin D binding protein): susceptibility, ISO PMID:12096683
- Gstm1 (glutathione S-transferase mu 1): ISO PMID:15125256 | severity, ISO PMID:9187680
- Gstt1 (glutathione S-transferase theta 1): susceptibility, ISO PMID:15928955
- Icam1 (intercellular adhesion molecule 1): IEP PMID:19507274
- Il10 (interleukin 10): IEP PMID:19507274
- Il13 (interleukin 13): ISO PMID:14582911
- Il15 (interleukin 15): ISO PMID:11742275
- Il21r (interleukin 21 receptor): ISO from ClinVar PMID:22235133
- Mpo (myeloperoxidase): IEP PMID:11798689
- Nos2 (nitric oxide synthase 2): IDA PMID:19938219
- Npy (neuropeptide Y): ISO from CTD PMID:9731035
- Vegfa (vascular endothelial growth factor A): ISO from CTD PMID:19263519
